Organism: Mus musculus
Source: Mouse Genome Informatics, Mammalian Phenotype annotations of single-gene genotypes

Genes whose perturbation gives this phenotype (91):
- 1700123O20Rik (RIKEN cDNA 1700123O20 gene): 1700123O20Rik<tm1a(EUCOMM)Wtsi>/1700123O20Rik<tm1a(EUCOMM)Wtsi>
- Acsf3 (acyl-CoA synthetase family member 3): Acsf3<em1(IMPC)Hmgu>/Acsf3<em1(IMPC)Hmgu>
- Agl (amylo-1,6-glucosidase, 4-alpha-glucanotransferase): Agl<tm1b(EUCOMM)Wtsi>/Agl<tm1b(EUCOMM)Wtsi>
- Ap2a2 (adaptor-related protein complex 2, alpha 2 subunit): Ap2a2<tm1b(EUCOMM)Wtsi>/Ap2a2<tm1b(EUCOMM)Wtsi>
- Ap4m1 (adaptor-related protein complex AP-4, mu 1): Ap4m1<tm1b(EUCOMM)Wtsi>/Ap4m1<tm1b(EUCOMM)Wtsi>
- Apbb1ip (amyloid beta precursor protein binding family B member 1 interacting protein): Apbb1ip<em1(IMPC)Ccpcz>/Apbb1ip<em1(IMPC)Ccpcz>
- Apoo (apolipoprotein O): Apoo<tm1b(KOMP)Wtsi>/Y
- Asxl1 (ASXL transcriptional regulator 1): Asxl1<tm1a(EUCOMM)Wtsi>/Asxl1<+>
- Bach2 (BTB and CNC homology, basic leucine zipper transcription factor 2): Bach2<tm1a(EUCOMM)Wtsi>/Bach2<tm1a(EUCOMM)Wtsi>
- Bhlhe40 (basic helix-loop-helix family, member e40): Bhlhe40<tm1b(KOMP)Wtsi>/Bhlhe40<tm1b(KOMP)Wtsi>
- Bmp6 (bone morphogenetic protein 6): Bmp6<em1(IMPC)Ccpcz>/Bmp6<em1(IMPC)Ccpcz>
- Btbd9 (BTB domain containing 9): Btbd9<Gt(RRE078)Byg>/Btbd9<Gt(RRE078)Byg> PMID:22678064
- Ccnd2 (cyclin D2): Ccnd2<tm1b(KOMP)Mbp>/Ccnd2<tm1b(KOMP)Mbp>
- Clpp (caseinolytic mitochondrial matrix peptidase proteolytic subunit): Clpp<tm1a(EUCOMM)Wtsi>/Clpp<tm1a(EUCOMM)Wtsi>
- Cmpk1 (cytidine/uridine monophosphate kinase 1): Cmpk1<tm1b(EUCOMM)Wtsi>/Cmpk1<+>
- Ctsa (cathepsin A): Ctsa<tm2b(EUCOMM)Hmgu>/Ctsa<tm2b(EUCOMM)Hmgu>
- Cyb561 (cytochrome b-561): Cyb561<tm1a(EUCOMM)Wtsi>/Cyb561<tm1a(EUCOMM)Wtsi>
- Cyth4 (cytohesin 4): Cyth4<em1(IMPC)Ccpcz>/Cyth4<em1(IMPC)Ccpcz>
- Dip2a (disco interacting protein 2 homolog A): Dip2a<tm2b(KOMP)Wtsi>/Dip2a<tm2b(KOMP)Wtsi>
- Dpp9 (dipeptidylpeptidase 9): Dpp9<tm1b(EUCOMM)Hmgu>/Dpp9<+>
- Duoxa2 (dual oxidase maturation factor 2): Duoxa2<tm1b(KOMP)Wtsi>/Duoxa2<tm1b(KOMP)Wtsi>
- Epg5 (ectopic P-granules 5 autophagy tethering factor): Epg5<em1(IMPC)H>/Epg5<em1(IMPC)H>
- Ergic2 (ERGIC and golgi 2): Ergic2<em1(IMPC)Hmgu>/Ergic2<+>
- Exoc3l2 (exocyst complex component 3-like 2): Exoc3l2<tm1b(KOMP)Wtsi>/Exoc3l2<+>
- Exoc6 (exocyst complex component 6): Exoc6<hbd>/Exoc6<hbd> PMID:3960859
- Faah (fatty acid amide hydrolase): Faah<em1(IMPC)H>/Faah<em1(IMPC)H>
- Faf1 (Fas-associated factor 1): Faf1<em1(IMPC)H>/Faf1<em1(IMPC)H>
- Fancd2 (Fanconi anemia, complementation group D2): Fancd2<em1(IMPC)Hmgu>/Fancd2<+>
- Fnip1 (folliculin interacting protein 1): Fnip1<em1(IMPC)Ccpcz>/Fnip1<em1(IMPC)Ccpcz>
- Fnip2 (folliculin interacting protein 2): Fnip2<tm1a(KOMP)Wtsi>/Fnip2<tm1a(KOMP)Wtsi>
- Ftl1 (ferritin light polypeptide 1): Ftl1<tm1.1Ruvi>/Ftl1<tm1.1Ruvi> PMID:25629408
- Gmds (GDP-mannose 4, 6-dehydratase): Gmds<tm1a(KOMP)Wtsi>/Gmds<tm1a(KOMP)Wtsi>
- Gprin1 (G protein-regulated inducer of neurite outgrowth 1): Gprin1<em1(IMPC)H>/Gprin1<em1(IMPC)H>
- Gria1 (glutamate receptor, ionotropic, AMPA1 (alpha 1)): Gria1<em1(IMPC)H>/Gria1<em1(IMPC)H>
- Gt(ROSA)26Sor (gene trap ROSA 26, Philippe Soriano): Gt(ROSA)26Sor<tm1(Tfrc*)Nca>/Gt(ROSA)26Sor<tm1(Tfrc*)Nca> PMID:18316026
- Hamp (hepcidin antimicrobial peptide): Hamp<tm1.1(HAMP)Bjs>/Hamp<tm1.1(HAMP)Bjs> PMID:20053755; Hamp/Hamp2<tm1.1(HAMP)Bjs>/Hamp/Hamp2<tm1.1(HAMP)Bjs> PMID:20053755; Hamp<tm2.1Svl>/Hamp<tm2.1Svl> PMID:24646470
- Hamp2 (hepcidin antimicrobial peptide 2): Hamp/Hamp2<tm1.1(HAMP)Bjs>/Hamp/Hamp2<tm1.1(HAMP)Bjs> PMID:20053755
- Hbs1l (Hbs1-like (S. cerevisiae)): Hbs1l<tm1a(KOMP)Wtsi>/Hbs1l<tm1a(KOMP)Wtsi>
- Heph (hephaestin): Heph<em1(IMPC)Ccpcz>/Y; Heph<em1(IMPC)Ccpcz>/Heph<em1(IMPC)Ccpcz>
- Hexb (hexosaminidase B): Hexb<tm1b(EUCOMM)Hmgu>/Hexb<tm1b(EUCOMM)Hmgu>
- Hfe (homeostatic iron regulator): Hfe<tm2Nca>/Hfe<tm2Nca> PMID:18316026; Hfe<tm1.1Wsr>/Hfe<tm1.1Wsr> PMID:14618243; Hfe<tm1Gfn>/Hfe<tm1Gfn> PMID:10557317
- Hjv (hemojuvelin BMP co-receptor): Hjv<tm1Nca>/Hjv<tm1Nca> PMID:16075059; Hjv<tm1b(KOMP)Wtsi>/Hjv<tm1b(KOMP)Wtsi>
- Itsn1 (intersectin 1 (SH3 domain protein 1A)): Itsn1<em1(IMPC)H>/Itsn1<em1(IMPC)H>
- Krt9 (keratin 9): Krt9<tm1.1(KOMP)Vlcg>/Krt9<tm1.1(KOMP)Vlcg>
- Ldlr (low density lipoprotein receptor): Ldlr<tm1b(EUCOMM)Wtsi>/Ldlr<tm1b(EUCOMM)Wtsi>
- Lepr (leptin receptor): Lepr<tm1b(EUCOMM)Wtsi>/Lepr<tm1b(EUCOMM)Wtsi>
- Lrp1b (low density lipoprotein-related protein 1B): Lrp1b<em1(IMPC)Hmgu>/Lrp1b<+>
- Lrrk1 (leucine-rich repeat kinase 1): Lrrk1<tm1b(KOMP)Wtsi>/Lrrk1<tm1b(KOMP)Wtsi>
- Ltf (lactotransferrin): Ltf<tm1Omc>/Ltf<tm1Omc> PMID:12482971
- Myl4 (myosin, light polypeptide 4): Myl4<tm1a(EUCOMM)Wtsi>/Myl4<tm1a(EUCOMM)Wtsi>
- Naaa (N-acylethanolamine acid amidase): Naaa<tm1a(KOMP)Wtsi>/Naaa<tm1a(KOMP)Wtsi>
- Ncf2 (neutrophil cytosolic factor 2): Ncf2<tm1a(EUCOMM)Wtsi>/Ncf2<tm1a(EUCOMM)Wtsi>
- Nek9 (NIMA (never in mitosis gene a)-related expressed kinase 9): Nek9<tm1a(EUCOMM)Wtsi>/Nek9<+>
- Nptn (neuroplastin): Nptn<tm1b(EUCOMM)Hmgu>/Nptn<tm1b(EUCOMM)Hmgu>
- Nr0b1 (nuclear receptor subfamily 0, group B, member 1): Nr0b1<em2(IMPC)Wtsi>/Y
- Odf1 (outer dense fiber of sperm tails 1): Odf1<tm1b(EUCOMM)Hmgu>/Odf1<tm1b(EUCOMM)Hmgu>
- Otp (orthopedia homeobox): Otp<tm1b(EUCOMM)Wtsi>/Otp<+>
- Pcsk2 (proprotein convertase subtilisin/kexin type 2): Pcsk2<em1(IMPC)H>/Pcsk2<em1(IMPC)H>
- Pde10a (phosphodiesterase 10A): Pde10a<em1(IMPC)H>/Pde10a<em1(IMPC)H>
- Prkcz (protein kinase C, zeta): Prkcz<tm1a(EUCOMM)Wtsi>/Prkcz<+>
- Prrg2 (proline-rich Gla (G-carboxyglutamic acid) polypeptide 2): Prrg2<tm1b(EUCOMM)Wtsi>/Prrg2<tm1b(EUCOMM)Wtsi>
- Ptprd (protein tyrosine phosphatase receptor type D): Ptprd<tm2a(KOMP)Wtsi>/Ptprd<tm2a(KOMP)Wtsi>
- Rhag (Rh associated glycoprotein): Rhag<tm1Goo>/Rhag<tm1Goo> PMID:19807729
- Rhd (Rh blood group, D antigen): Rhd<tm1Goo>/Rhd<tm1Goo> PMID:19807729
- Rln3 (relaxin 3): Rln3<tm1(KOMP)Mbp>/Rln3<tm1(KOMP)Mbp>
- Sema3f (sema domain, immunoglobulin domain (Ig), short basic domain, secreted, (semaphorin) 3F): Sema3f<tm1b(EUCOMM)Hmgu>/Sema3f<tm1b(EUCOMM)Hmgu>
- Sgsm1 (small G protein signaling modulator 1): Sgsm1<tm1b(EUCOMM)Wtsi>/Sgsm1<tm1b(EUCOMM)Wtsi>
- Slc1a1 (solute carrier family 1 (neuronal/epithelial high affinity glutamate transporter, system Xag), member 1): Slc1a1<tm1b(KOMP)Wtsi>/Slc1a1<tm1b(KOMP)Wtsi>
- Slc30a10 (solute carrier family 30, member 10): Slc30a10<tm1.1Sommu>/Slc30a10<tm1.1Sommu> PMID:28461334
- Slc38a10 (solute carrier family 38, member 10): Slc38a10<tm1a(EUCOMM)Wtsi>/Slc38a10<tm1a(EUCOMM)Wtsi>
- Slc40a1 (solute carrier family 40 (iron-regulated transporter), member 1): Slc40a1<tm1.1Mmfe>/Slc40a1<tm1.1Mmfe> PMID:25100063; Slc40a1<tm1.1Mmfe>/Slc40a1<+> PMID:25100063
- Slc7a2 (solute carrier family 7 (cationic amino acid transporter, y+ system), member 2): Slc7a2<tm1b(EUCOMM)Hmgu>/Slc7a2<tm1b(EUCOMM)Hmgu>
- Spta1 (spectrin alpha, erythrocytic 1): Spta1<sph-3J>/Spta1<sph-3J> PMID:20056793; Spta1<sph-4J>/Spta1<sph-4J> PMID:20056793
- Sptb (spectrin beta, erythrocytic): Sptb<ja>/Sptb<ja> PMID:9373273
- Sst (somatostatin): Sst<tm1b(KOMP)Wtsi>/Sst<tm1b(KOMP)Wtsi>
- Susd6 (sushi domain containing 6): Susd6<tm1b(KOMP)Wtsi>/Susd6<tm1b(KOMP)Wtsi>
- Tamm41 (TAM41 mitochondrial translocator assembly and maintenance homolog): Tamm41<tm1(NCOM)Cmhd>/Tamm41<tm1(NCOM)Cmhd>
- Tcirg1 (T cell, immune regulator 1, ATPase, H+ transporting, lysosomal V0 protein A3): Tcirg1<em1(IMPC)Ccpcz>/Tcirg1<+>
- Tet1 (tet methylcytosine dioxygenase 1): Tet1<tm1.1Gxu>/Tet1<tm1.1Gxu> PMID:33895792
- Tfr2 (transferrin receptor 2): Tfr2<tm1Slu>/Tfr2<tm1Slu> PMID:12134060; Tfr2<tm1.1Nsub>/Tfr2<tm1.1Nsub> PMID:15951546; Tfr2<m1Btlr>/Tfr2<m1Btlr>; 2 more
- Tm6sf2 (transmembrane 6 superfamily member 2): Tm6sf2<tm1b(KOMP)Wtsi>/Tm6sf2<tm1b(KOMP)Wtsi>
- Tmed3 (transmembrane p24 trafficking protein 3): Tmed3<tm2b(EUCOMM)Hmgu>/Tmed3<tm2b(EUCOMM)Hmgu>
- Tpo (thyroid peroxidase): Tpo<em1(IMPC)H>/Tpo<em1(IMPC)H>
- Tppp (tubulin polymerization promoting protein): Tppp<tm1.1(KOMP)Vlcg>/Tppp<tm1.1(KOMP)Vlcg>
- Trf (transferrin): Trf<hpx>/Trf<hpx> PMID:3681112; Trf<hpx>/Trf<+> PMID:3681112
- Trim56 (tripartite motif-containing 56): Trim56<tm1a(EUCOMM)Wtsi>/Trim56<tm1a(EUCOMM)Wtsi>
- Tspan17 (tetraspanin 17): Tspan17<em1(IMPC)H>/Tspan17<em1(IMPC)H>
- Ttc7 (tetratricopeptide repeat domain 7): Ttc7<hea>/Ttc7<hea> PMID:15155459
- Wdr27 (WD repeat domain 27): Wdr27<em1(IMPC)Ccpcz>/Wdr27<em1(IMPC)Ccpcz>
- Wdr45 (WD repeat domain 45): Wdr45<em1Wrst>/Wdr45<em1Wrst> PMID:34043061; Wdr45<em1Wrst>/Y PMID:34043061
- Zfyve28 (zinc finger, FYVE domain containing 28): Zfyve28<tm1b(EUCOMM)Wtsi>/Zfyve28<tm1b(EUCOMM)Wtsi>

Phenotype: increased circulating iron level
elevation in the concentration of iron in the blood
Identifier: MP:0008810
Synonyms: hyperferraemia; hyperferremia
Parent terms: is a abnormal circulating iron level; is a increased iron level; is a increased circulating mineral level
